Organism: Homo sapiens
Source: MSigDB 2026.2.Hs, GO biological process

Members (5):
KCNK4, P2RX4, TMEM87A, KCNK2, KCNA1

Gene set: GOBP_SENSORY_PERCEPTION_OF_TOUCH
sensory perception of touch
Exact source: GO:0050975
